Disease: drug allergy
Species: Caenorhabditis elegans
Database: Alliance of Genome Resources disease annotations
Description: An allergic disease that is triggered by a drug.
Identifier: DOID:0060500
Synonyms: Drug Allergies; Drug Hypersensitivities; Drug Hypersensitivity
Parent terms: is a allergic disease; is a Drug-Related Side Effects and Adverse Reactions
Child terms with annotated genes: aspirin-induced respiratory disease (4); Drug Eruptions (5)
Evidence codes: IEA electronic annotation

Associated genes (50):
- cyp-33C1 (CYtochrome P450 family): implicated via orthology, IEA based on CYP2C19 (Hsa)
- cyp-33C6 (CYtochrome P450 family): implicated via orthology, IEA based on CYP2C19 (Hsa)
- cyp-23A1 (CYtochrome P450 family): implicated via orthology, IEA based on CYP2C19 (Hsa)
- cyp-33D3 (CYtochrome P450 family): implicated via orthology, IEA based on CYP2C19 (Hsa)
- cyp-33C5 (CYtochrome P450 family): implicated via orthology, IEA based on CYP2C19 (Hsa)
- cyp-33C8 (CYtochrome P450 family): implicated via orthology, IEA based on CYP2C19 (Hsa)
- cyp-35B2 (CYtochrome P450 family): implicated via orthology, IEA based on CYP2C19 (Hsa)
- cyp-36A1 (putative cytochrome P450 CYP36A1): implicated via orthology, IEA based on CYP2C19 (Hsa)
- cyp-33C2 (CYtochrome P450 family): implicated via orthology, IEA based on CYP2C19 (Hsa)
- Y45G12C.3 (GST N-terminal domain-containing protein): implicated via orthology, IEA based on GSTP1 (Hsa)
- cyp-34A6 (CYtochrome P450 family): implicated via orthology, IEA based on CYP2C19 (Hsa)
- cyp-33A1 (CYtochrome P450 family): implicated via orthology, IEA based on CYP2C19 (Hsa)
- cyp-33C4 (CYtochrome P450 family): implicated via orthology, IEA based on CYP2C19 (Hsa)
- cyp-34A1 (CYtochrome P450 family): implicated via orthology, IEA based on CYP2C19 (Hsa)
- gst-23 (Glutathione S-transferase): implicated via orthology, IEA based on GSTM1 (Hsa), GSTP1 (Hsa)
- cyp-33C12 (CYtochrome P450 family): implicated via orthology, IEA based on CYP2C19 (Hsa)
- cyp-35A2 (CYtochrome P450 family): implicated via orthology, IEA based on CYP2C19 (Hsa)
- dach-1 (CYtochrome P450 family): implicated via orthology, IEA based on CYP2C19 (Hsa)
- gst-1 (Glutathione S-transferase P): implicated via orthology, IEA based on GSTP1 (Hsa)
- cyp-34A10 (CYtochrome P450 family): implicated via orthology, IEA based on CYP2C19 (Hsa)
- gst-10 (Glutathione S-transferase P 10;glutathione transferase): implicated via orthology, IEA based on GSTM1 (Hsa), GSTP1 (Hsa)
- cyp-35D1 (putative cytochrome P450 cyp-35D1): implicated via orthology, IEA based on CYP2C19 (Hsa)
- cyp-33C11 (CYtochrome P450 family): implicated via orthology, IEA based on CYP2C19 (Hsa)
- cyp-33C3 (CYtochrome P450 family): implicated via orthology, IEA based on CYP2C19 (Hsa)
- cyp-35A4 (CYtochrome P450 family): implicated via orthology, IEA based on CYP2C19 (Hsa)
- cyp-34A2 (CYtochrome P450 family): implicated via orthology, IEA based on CYP2C19 (Hsa)
- cyp-34A5 (CYtochrome P450 family): implicated via orthology, IEA based on CYP2C19 (Hsa)
- cyp-33E1 (CYtochrome P450 family): implicated via orthology, IEA based on CYP2C19 (Hsa)
- cyp-35B1 (CYtochrome P450 family): implicated via orthology, IEA based on CYP2C19 (Hsa)
- cyp-35A5 (CYtochrome P450 family): implicated via orthology, IEA based on CYP2C19 (Hsa)
- cyp-34A7 (CYtochrome P450 family): implicated via orthology, IEA based on CYP2C19 (Hsa)
- F56A4.4 (GST N-terminal domain-containing protein): implicated via orthology, IEA based on GSTP1 (Hsa)
- cyp-35A3 (CYtochrome P450 family): implicated via orthology, IEA based on CYP2C19 (Hsa)
- gst-25 (Glutathione S-transferase): implicated via orthology, IEA based on GSTP1 (Hsa)
- ver-4 (Tyrosine-protein kinase receptor ver-4): implicated via orthology, IEA based on KDR (Hsa)
- cyp-33C9 (CYtochrome P450 family): implicated via orthology, IEA based on CYP2C19 (Hsa)
- hsp-1 (Heat shock protein hsp-1): implicated via orthology, IEA based on HSPA1L (Hsa)
- cyp-35C1 (CYtochrome P450 family): implicated via orthology, IEA based on CYP2C19 (Hsa)
- cyp-33E2 (CYtochrome P450 family): implicated via orthology, IEA based on CYP2C19 (Hsa)
- cyp-33B1 (CYtochrome P450 family): implicated via orthology, IEA based on CYP2C19 (Hsa)
- cyp-33C7 (CYtochrome P450 family): implicated via orthology, IEA based on CYP2C19 (Hsa)
- cyp-34A9 (CYtochrome P450 family): implicated via orthology, IEA based on CYP2C19 (Hsa)
- cyp-35B3 (CYtochrome P450 family): implicated via orthology, IEA based on CYP2C19 (Hsa)
- gst-41 (glutathione transferase): implicated via orthology, IEA based on GSTP1 (Hsa)
- cyp-33D1 (CYtochrome P450 family): implicated via orthology, IEA based on CYP2C19 (Hsa)
- cyp-34A8 (CYtochrome P450 family): implicated via orthology, IEA based on CYP2C19 (Hsa)
- ver-1 (Protein ver-1): implicated via orthology, IEA based on KDR (Hsa)
- ver-3 (Tyrosine-protein kinase receptor ver-3): implicated via orthology, IEA based on KDR (Hsa)
- cyp-35A1 (CYtochrome P450 family): implicated via orthology, IEA based on CYP2C19 (Hsa)
- F56A4.3 (GST N-terminal domain-containing protein): implicated via orthology, IEA based on GSTP1 (Hsa)

Further genes annotated to more specific terms (6):
- haf-8 (HAlF transporter (PGP related))
- tbx-33 (Putative T-box protein 33)
- nhr-48 (Nuclear hormone receptor family member nhr-48;Nuclear receptor domain-containing protein)
- daf-12 (Nuclear hormone receptor HR3;Nuclear hormone receptor family member daf-12)
- nfki-1 (ANK repeat-containing protein nipk-1)
- haf-7 (HAlF transporter (PGP related))
